Set: toxoplasma
Species: Homo sapiens
Database: Harmonizome dataset GeneRIF Biological Term Annotations
Set type: biological term
Association: gene-biological term associations from literature-supported statements describing functions of genes
Measurement: association by literature curation

Genes (35):
- ACO1 (aconitase 1)
- BAX (BCL2 associated X, apoptosis regulator)
- BCL2L11 (BCL2 like 11)
- BTN3A2 (butyrophilin subfamily 3 member A2)
- CCL2 (C-C motif chemokine ligand 2)
- CCL5 (C-C motif chemokine ligand 5)
- CD1C (CD1c molecule)
- CD40 (CD40 molecule)
- CXCL10 (C-X-C motif chemokine ligand 10)
- CXCL9 (C-X-C motif chemokine ligand 9)
- DEFB4A (defensin beta 4A)
- EGFR (epidermal growth factor receptor)
- FAS (Fas cell surface death receptor)
- FN1 (fibronectin 1)
- HIF1A (hypoxia inducible factor 1 subunit alpha)
- HLA-G (major histocompatibility complex, class I, G)
- ICAM1 (intercellular adhesion molecule 1)
- IFNGR1 (interferon gamma receptor 1)
- IL12B (interleukin 12B)
- IL6ST (interleukin 6 cytokine family signal transducer)
- MAPK1 (mitogen-activated protein kinase 1)
- MAPK3 (mitogen-activated protein kinase 3)
- MAPK9 (mitogen-activated protein kinase 9)
- MIR132 (microRNA 132)
- MIR17HG (miR-17-92a-1 cluster host gene)
- MMP2 (matrix metallopeptidase 2)
- MMP9 (matrix metallopeptidase 9)
- SERPINB3 (serpin family B member 3)
- SERPINB4 (serpin family B member 4)
- STAT1 (signal transducer and activator of transcription 1)
- STAT3 (signal transducer and activator of transcription 3)
- STAT6 (signal transducer and activator of transcription 6)
- TFRC (transferrin receptor)
- TGFB1 (transforming growth factor beta 1)
- TNF (tumor necrosis factor)
